regulation of branching involved in salivary gland morphogenesis
Bos taurus, Gene Ontology annotations

Any process that modulates the rate, frequency, or extent of branching morphogenesis in the salivary gland epithelium.

Identifier: GO:0060693
Parent terms: is a regulation of morphogenesis of a branching structure; is a regulation of morphogenesis of an epithelium; is a regulation of animal organ morphogenesis
Regulates: regulates branching involved in salivary gland morphogenesis
Aspect: biological process
Evidence codes: IBA biological aspect of ancestor

Genes annotated directly (1):
- BTBD7 (BTB domain containing 7): involved in, IBA
